# Diabetic Mononeuropathy

Organism: Homo sapiens
Source: Enrichr library DisGeNET
Set type: genes associated with a disease
Resource: https://www.disgenet.org

Genes (14):
MME, CHRM2, INSR, GRM5, MMP2, CAT, MMP9, LEPR, TLR4, HGF, CASP3, SGK1, NTF3, TGFB1
